Phenotype: rostral pars anterior
Species: Danio rerio
Database: ZFIN single-gene phenotypes, by affected structure or process
Description: Rostral portion of pars anterior of the adenohypophysis where corticotropes and lactotropes localize.
Identifier: ZFA:0005580
Synonyms: rostral pars distalis
Parent terms: is a anatomical entity; is a portion of tissue; part of pars anterior
Child terms with annotated genes: prolactin secreting cell (6); adrenocorticotropic hormone secreting cell (5)
Aspect: zebrafish anatomy

Genes whose perturbation gives this phenotype (1):
- dmrta2 (DMRT like family A2): (prolactin secreting cell dispersed) WT + MO2-dmrta2 + MO3-dmrta2 ZDB-PUB-141210-10

Further genes annotated to more specific terms (7):
- eya1 (EYA transcriptional coactivator and phosphatase 1)
- gli1 (GLI family zinc finger 1)
- gli2a (GLI family zinc finger 2a)
- gli2b (GLI family zinc finger 2b)
- greb1 (growth regulating estrogen receptor binding 1)
- prop1 (PROP paired-like homeobox 1)
- six1b (SIX homeobox 1b)
